# nuclear chromosome (GO:0000228)

Organism: Homo sapiens
Source: miEAA, GO Annotations indirect mature

microRNAs (639):
hsa-miR-371a-5p, hsa-miR-501-5p, hsa-miR-4782-3p, hsa-miR-597-3p, hsa-miR-509-5p, hsa-miR-1304-5p, hsa-let-7c-3p, hsa-miR-6809-3p, hsa-miR-646, hsa-miR-1256, hsa-miR-3190-5p, hsa-miR-4500, hsa-miR-1229-3p, hsa-miR-3685, hsa-miR-655-5p, hsa-miR-1248, hsa-miR-6507-5p, hsa-miR-642a-3p, hsa-miR-517b-3p, hsa-miR-7-2-3p, hsa-miR-363-3p, hsa-miR-4763-3p, hsa-miR-2117, hsa-miR-1245b-3p, hsa-miR-6505-3p,
hsa-miR-3622a-3p, hsa-miR-1207-5p, hsa-miR-101-3p, hsa-miR-517c-3p, hsa-miR-4262, hsa-miR-3143, hsa-miR-548av-5p, hsa-miR-4712-5p, hsa-miR-383-5p, hsa-miR-6785-5p, hsa-miR-190a-3p, hsa-miR-218-5p, hsa-miR-627-3p, hsa-miR-6847-5p, hsa-miR-377-5p, hsa-miR-651-3p, hsa-miR-375-3p, hsa-miR-4756-5p, hsa-miR-139-5p, hsa-miR-942-3p, hsa-miR-3681-3p, hsa-miR-586, hsa-miR-548x-3p, hsa-miR-4694-5p, hsa-miR-940,
hsa-miR-149-3p, hsa-miR-6771-3p, hsa-miR-4797-5p, hsa-miR-516b-3p, hsa-miR-548c-3p, hsa-miR-335-3p, hsa-miR-4720-3p, hsa-miR-6502-5p, hsa-miR-520f-5p, hsa-miR-7977, hsa-miR-374c-5p, hsa-miR-6808-5p, hsa-miR-548f-3p, hsa-miR-342-3p, hsa-miR-4325, hsa-miR-372-5p, hsa-miR-875-3p, hsa-miR-6511b-3p, hsa-miR-584-3p, hsa-miR-1251-5p, hsa-miR-3934-3p, hsa-miR-6869-5p, hsa-miR-5583-5p, hsa-miR-4528, hsa-miR-496,
hsa-miR-455-3p, hsa-miR-578, hsa-miR-6741-3p, hsa-miR-3926, hsa-miR-7-5p, hsa-miR-4804-3p, hsa-miR-5571-3p, hsa-miR-6884-5p, hsa-miR-1909-3p, hsa-miR-7160-5p, hsa-miR-4480, hsa-miR-6727-3p, hsa-miR-490-3p, hsa-miR-3158-5p, hsa-miR-760, hsa-miR-335-5p, hsa-miR-107, hsa-miR-26a-5p, hsa-miR-122-5p, hsa-let-7d-5p, hsa-let-7a-2-3p, hsa-miR-5011-5p, hsa-miR-34a-3p, hsa-miR-7849-3p, hsa-miR-6878-5p,
hsa-miR-4778-5p, hsa-miR-6788-5p, hsa-miR-508-3p, hsa-miR-1233-5p, hsa-miR-518f-5p, hsa-miR-936, hsa-miR-3672, hsa-miR-6840-3p, hsa-miR-766-3p, hsa-miR-4311, hsa-miR-5189-5p, hsa-miR-219a-1-3p, hsa-let-7f-2-3p, hsa-miR-4487, hsa-miR-4516, hsa-miR-30b-5p, hsa-miR-526a-5p, hsa-miR-4450, hsa-miR-212-5p, hsa-miR-4648, hsa-miR-196a-3p, hsa-miR-519c-5p, hsa-miR-1301-5p, hsa-miR-6778-5p, hsa-miR-6764-5p,
hsa-miR-384, hsa-miR-7847-3p, hsa-miR-5010-3p, hsa-miR-550a-5p, hsa-miR-7850-5p, hsa-miR-4657, hsa-miR-6770-5p, hsa-miR-96-5p, hsa-miR-3191-5p, hsa-miR-548am-3p, hsa-miR-6847-3p, hsa-miR-7856-5p, hsa-miR-517-5p, hsa-miR-3668, hsa-miR-16-1-3p, hsa-miR-6858-3p, hsa-miR-6860, hsa-miR-4684-5p, hsa-miR-642a-5p, hsa-miR-4321, hsa-miR-96-3p, hsa-miR-6851-5p, hsa-miR-93-3p, hsa-miR-2052, hsa-miR-19b-1-5p,
hsa-miR-520d-5p, hsa-miR-548a-3p, hsa-miR-196a-5p, hsa-miR-7156-3p, hsa-miR-6876-5p, hsa-miR-1224-3p, hsa-miR-4295, hsa-miR-181a-5p, hsa-miR-764, hsa-miR-1247-3p, hsa-miR-591, hsa-miR-1301-3p, hsa-miR-331-3p, hsa-miR-299-3p, hsa-miR-655-3p, hsa-miR-6870-3p, hsa-miR-491-5p, hsa-miR-6821-3p, hsa-miR-222-3p, hsa-miR-6086, hsa-miR-548ah-3p, hsa-miR-4728-5p, hsa-miR-2278, hsa-miR-661, hsa-miR-4691-3p,
hsa-miR-16-5p, hsa-miR-1470, hsa-miR-1225-3p, hsa-miR-221-3p, hsa-miR-571, hsa-miR-4789-5p, hsa-miR-198, hsa-miR-362-5p, hsa-miR-1285-3p, hsa-miR-4724-5p, hsa-miR-524-5p, hsa-miR-8085, hsa-miR-5681b, hsa-miR-19b-3p, hsa-miR-605-3p, hsa-miR-374a-3p, hsa-miR-30a-5p, hsa-miR-2053, hsa-miR-3666, hsa-miR-4491, hsa-miR-6890-3p, hsa-miR-1233-3p, hsa-let-7a-3p, hsa-miR-4503, hsa-miR-4319,
hsa-miR-148b-3p, hsa-miR-4322, hsa-miR-320e, hsa-miR-26a-2-3p, hsa-miR-6819-3p, hsa-let-7b-3p, hsa-miR-376a-5p, hsa-miR-371b-5p, hsa-miR-216a-3p, hsa-miR-483-3p, hsa-miR-3133, hsa-miR-202-3p, hsa-miR-4279, hsa-miR-4663, hsa-miR-3689a-3p, hsa-miR-6779-5p, hsa-miR-4677-3p, hsa-miR-3682-3p, hsa-miR-4659b-3p, hsa-miR-33a-5p, hsa-miR-494-3p, hsa-miR-542-3p, hsa-miR-6730-3p, hsa-miR-374a-5p, hsa-miR-4294,
hsa-miR-214-5p, hsa-miR-4639-3p, hsa-miR-1270, hsa-miR-8077, hsa-miR-8065, hsa-miR-3910, hsa-miR-125a-3p, hsa-miR-518c-5p, hsa-miR-2467-5p, hsa-miR-612, hsa-miR-3678-3p, hsa-miR-3924, hsa-miR-1273h-5p, hsa-miR-24-3p, hsa-miR-26b-5p, hsa-miR-1297, hsa-miR-548az-3p, hsa-miR-425-5p, hsa-miR-4445-5p, hsa-miR-4726-3p, hsa-miR-4775, hsa-miR-933, hsa-miR-939-3p, hsa-miR-615-3p, hsa-miR-27a-3p,
hsa-miR-19a-3p, hsa-miR-194-5p, hsa-miR-103a-3p, hsa-miR-200c-3p, hsa-miR-6807-5p, hsa-miR-3160-3p, hsa-miR-3178, hsa-miR-4735-5p, hsa-miR-4716-5p, hsa-miR-4282, hsa-miR-518d-5p, hsa-miR-548k, hsa-miR-4732-3p, hsa-miR-3199, hsa-miR-4297, hsa-miR-543, hsa-miR-508-5p, hsa-miR-506-5p, hsa-miR-301b-3p, hsa-miR-3925-3p, hsa-miR-539-5p, hsa-miR-874-5p, hsa-miR-142-3p, hsa-miR-192-5p, hsa-miR-3117-5p,
hsa-miR-3942-3p, hsa-miR-4418, hsa-miR-370-3p, hsa-miR-4476, hsa-miR-222-5p, hsa-miR-373-3p, hsa-miR-30c-5p, hsa-miR-1226-3p, hsa-miR-4261, hsa-let-7g-3p, hsa-miR-4691-5p, hsa-miR-33b-5p, hsa-miR-8070, hsa-miR-181c-5p, hsa-miR-21-5p, hsa-miR-514b-5p, hsa-miR-6813-3p, hsa-miR-548aj-3p, hsa-miR-7-1-3p, hsa-miR-4661-5p, hsa-miR-4328, hsa-miR-548aq-3p, hsa-miR-1205, hsa-miR-7159-3p, hsa-miR-7854-3p,
hsa-miR-106a-5p, hsa-miR-6722-3p, hsa-miR-376a-2-5p, hsa-miR-204-5p, hsa-miR-125b-5p, hsa-miR-6799-5p, hsa-let-7a-5p, hsa-miR-544a, hsa-miR-3689b-3p, hsa-miR-5689, hsa-miR-5193, hsa-miR-4265, hsa-miR-4524b-3p, hsa-miR-32-5p, hsa-miR-7106-5p, hsa-miR-551b-5p, hsa-miR-4257, hsa-miR-7162-3p, hsa-miR-517a-3p, hsa-miR-6790-3p, hsa-miR-495-3p, hsa-miR-6872-3p, hsa-miR-17-5p, hsa-miR-6864-3p, hsa-miR-128-3p,
hsa-miR-1-3p, hsa-miR-4502, hsa-miR-329-5p, hsa-miR-4786-5p, hsa-miR-7151-3p, hsa-miR-504-3p, hsa-miR-4469, hsa-miR-193b-3p, hsa-miR-8485, hsa-miR-6499-3p, hsa-miR-633, hsa-miR-197-3p, hsa-miR-6760-5p, hsa-miR-5047, hsa-let-7f-1-3p, hsa-miR-1184, hsa-miR-5007-3p, hsa-miR-7703, hsa-miR-5581-5p, hsa-let-7i-5p, hsa-let-7c-5p, hsa-miR-1252-3p, hsa-miR-30c-1-3p, hsa-miR-1185-1-3p, hsa-miR-25-3p,
hsa-miR-150-5p, hsa-miR-642b-3p, hsa-miR-7162-5p, hsa-miR-33b-3p, hsa-miR-7111-3p, hsa-miR-6845-3p, hsa-miR-3689c, hsa-miR-130b-5p, hsa-miR-6732-3p, hsa-miR-4267, hsa-miR-3620-3p, hsa-miR-3149, hsa-miR-877-3p, hsa-miR-20a-5p, hsa-miR-6818-5p, hsa-miR-3945, hsa-miR-328-3p, hsa-miR-23b-3p, hsa-miR-92a-1-5p, hsa-miR-493-5p, hsa-miR-3652, hsa-miR-6792-3p, hsa-miR-3613-3p, hsa-miR-6747-3p, hsa-miR-6849-3p,
hsa-let-7f-5p, hsa-miR-154-5p, hsa-miR-509-3-5p, hsa-miR-6731-5p, hsa-miR-30d-5p, hsa-miR-106b-5p, hsa-miR-8084, hsa-miR-4438, hsa-miR-6811-3p, hsa-miR-3174, hsa-miR-378a-5p, hsa-miR-548n, hsa-miR-326, hsa-miR-4703-3p, hsa-miR-6765-3p, hsa-miR-484, hsa-miR-4430, hsa-miR-708-5p, hsa-miR-330-5p, hsa-miR-429, hsa-miR-3934-5p, hsa-miR-5100, hsa-miR-196b-5p, hsa-miR-5094, hsa-miR-30e-3p,
hsa-miR-145-5p, hsa-miR-4727-3p, hsa-miR-130b-3p, hsa-miR-3129-3p, hsa-miR-6767-3p, hsa-miR-1323, hsa-miR-4529-5p, hsa-miR-4739, hsa-miR-1185-2-3p, hsa-miR-3135b, hsa-miR-29b-3p, hsa-miR-454-3p, hsa-miR-522-5p, hsa-miR-4458, hsa-miR-6073, hsa-miR-4536-3p, hsa-miR-4753-3p, hsa-miR-181b-5p, hsa-miR-7844-5p, hsa-miR-186-5p, hsa-miR-3154, hsa-miR-8052, hsa-miR-548av-3p, hsa-miR-367-3p, hsa-miR-1271-3p,
hsa-miR-106a-3p, hsa-miR-124-3p, hsa-miR-4742-3p, hsa-miR-4659a-3p, hsa-miR-20b-5p, hsa-miR-1321, hsa-miR-5683, hsa-miR-548ar-3p, hsa-miR-92a-3p, hsa-miR-3119, hsa-miR-5703, hsa-miR-4490, hsa-miR-548s, hsa-miR-4772-5p, hsa-miR-4722-3p, hsa-miR-570-3p, hsa-miR-6865-3p, hsa-miR-6841-3p, hsa-miR-6764-3p, hsa-miR-19b-2-5p, hsa-miR-449a, hsa-miR-6502-3p, hsa-miR-100-5p, hsa-miR-3978, hsa-miR-6877-3p,
hsa-miR-6875-3p, hsa-miR-575, hsa-miR-770-5p, hsa-miR-769-5p, hsa-miR-93-5p, hsa-miR-616-5p, hsa-miR-215-5p, hsa-miR-92b-3p, hsa-miR-485-3p, hsa-miR-629-3p, hsa-miR-3940-3p, hsa-miR-2467-3p, hsa-miR-3192-5p, hsa-miR-3163, hsa-miR-7110-3p, hsa-miR-6766-3p, hsa-miR-498-5p, hsa-miR-4710, hsa-miR-214-3p, hsa-miR-410-3p, hsa-miR-577, hsa-miR-3686, hsa-miR-1911-5p, hsa-miR-98-5p, hsa-let-7g-5p,
hsa-miR-3662, hsa-miR-4796-3p, hsa-miR-26a-1-3p, hsa-miR-3622b-3p, hsa-miR-5688, hsa-miR-3650, hsa-miR-590-3p, hsa-miR-891a-3p, hsa-miR-1296-3p, hsa-miR-1266-5p, hsa-miR-135a-5p, hsa-miR-6795-3p, hsa-miR-6780a-5p, hsa-miR-3689d, hsa-miR-4761-3p, hsa-miR-3675-3p, hsa-miR-1303, hsa-miR-17-3p, hsa-miR-122-3p, hsa-miR-5690, hsa-miR-4728-3p, hsa-miR-18a-3p, hsa-miR-149-5p, hsa-miR-4277, hsa-miR-888-3p,
hsa-miR-3529-3p, hsa-miR-519a-5p, hsa-miR-1915-3p, hsa-miR-98-3p, hsa-miR-4778-3p, hsa-miR-30a-3p, hsa-miR-2276-5p, hsa-miR-6746-5p, hsa-miR-30b-3p, hsa-miR-541-5p, hsa-miR-6824-3p, hsa-miR-4774-5p, hsa-miR-7975, hsa-let-7b-5p, hsa-miR-518e-5p, hsa-miR-4783-5p, hsa-miR-4769-5p, hsa-miR-301a-3p, hsa-miR-219a-5p, hsa-miR-4454, hsa-miR-7108-5p, hsa-miR-4729, hsa-miR-620, hsa-miR-6769b-3p, hsa-miR-663b,
hsa-miR-519b-5p, hsa-miR-497-5p, hsa-miR-8054, hsa-miR-365b-5p, hsa-miR-4738-3p, hsa-miR-135b-5p, hsa-miR-513c-5p, hsa-miR-449b-3p, hsa-miR-2113, hsa-miR-548g-3p, hsa-miR-30c-2-3p, hsa-miR-6857-5p, hsa-miR-3611, hsa-miR-3658, hsa-miR-558, hsa-miR-208a-5p, hsa-miR-371b-3p, hsa-miR-6862-3p, hsa-miR-490-5p, hsa-miR-4296, hsa-miR-30d-3p, hsa-miR-6796-5p, hsa-miR-5003-3p, hsa-miR-4537, hsa-miR-10a-5p,
hsa-miR-195-5p, hsa-miR-4531, hsa-miR-493-3p, hsa-miR-23a-3p, hsa-miR-6759-5p, hsa-miR-373-5p, hsa-miR-561-3p, hsa-miR-6511a-3p, hsa-miR-5692a, hsa-miR-4518, hsa-miR-2681-5p, hsa-miR-3183, hsa-miR-648, hsa-miR-4723-3p, hsa-miR-125a-5p, hsa-miR-1244, hsa-miR-550a-3-5p, hsa-miR-6835-3p, hsa-miR-216b-5p, hsa-miR-181d-5p, hsa-miR-1976, hsa-miR-6893-5p, hsa-miR-3187-3p, hsa-miR-520g-5p, hsa-miR-1260b,
hsa-miR-4477b, hsa-miR-200b-3p, hsa-miR-432-5p, hsa-miR-30e-5p, hsa-miR-5589-3p, hsa-miR-147a, hsa-miR-3691-3p, hsa-miR-6892-3p, hsa-miR-4700-3p, hsa-miR-552-3p, hsa-miR-4679, hsa-miR-6516-5p, hsa-miR-377-3p, hsa-miR-130a-3p, hsa-let-7e-5p, hsa-miR-365a-5p, hsa-miR-34a-5p, hsa-miR-636, hsa-miR-892c-5p, hsa-miR-208b-5p, hsa-miR-6881-3p, hsa-miR-203a-3p, hsa-miR-6883-5p, hsa-miR-6830-3p, hsa-miR-3187-5p,
hsa-miR-15a-5p, hsa-miR-6749-3p, hsa-miR-3943, hsa-miR-6887-3p, hsa-miR-4434, hsa-miR-3182, hsa-miR-520c-5p, hsa-miR-5571-5p, hsa-miR-144-3p, hsa-miR-27b-3p, hsa-miR-29c-3p, hsa-miR-548e-3p, hsa-miR-7851-3p, hsa-miR-548o-3p, hsa-miR-10a-3p, hsa-miR-3688-3p, hsa-miR-7855-5p, hsa-miR-548ae-3p, hsa-miR-6719-3p, hsa-miR-516a-3p, hsa-miR-2681-3p, hsa-miR-921, hsa-miR-6784-3p, hsa-miR-4676-5p, hsa-miR-6771-5p,
hsa-miR-6514-3p, hsa-miR-3194-5p, hsa-miR-564, hsa-miR-4654, hsa-miR-185-5p, hsa-miR-155-5p, hsa-miR-19a-5p, hsa-miR-500b-5p, hsa-miR-485-5p, hsa-miR-4667-3p, hsa-miR-519d-3p, hsa-miR-523-5p, hsa-miR-6792-5p, hsa-miR-1228-3p
